# positive regulation of interleukin-18 production (GO:0032741)

Organism: Homo sapiens
Source: miEAA, GO Annotations indirect mature

microRNAs (97):
- hsa-miR-3183
- hsa-miR-32-5p
- hsa-miR-4296
- hsa-miR-6796-5p
- hsa-miR-143-3p
- hsa-miR-337-3p
- hsa-miR-4691-5p
- hsa-miR-26b-5p
- hsa-miR-6875-3p
- hsa-miR-4252
- hsa-miR-4530
- hsa-let-7c-5p
- hsa-miR-4649-5p
- hsa-miR-25-3p
- hsa-miR-4769-5p
- hsa-let-7b-5p
- hsa-miR-508-5p
- hsa-miR-106b-5p
- hsa-miR-4793-3p
- hsa-miR-1227-3p
- hsa-miR-1277-5p
- hsa-miR-6515-3p
- hsa-miR-6516-5p
- hsa-miR-3160-5p
- hsa-miR-6837-3p
- hsa-miR-92b-3p
- hsa-miR-4659a-3p
- hsa-miR-7111-3p
- hsa-miR-146a-5p
- hsa-miR-34a-5p
- hsa-miR-6499-3p
- hsa-miR-6720-5p
- hsa-miR-5586-3p
- hsa-miR-338-3p
- hsa-miR-5186
- hsa-miR-412-3p
- hsa-let-7a-5p
- hsa-miR-4648
- hsa-miR-585-5p
- hsa-miR-4654
- hsa-miR-4537
- hsa-miR-4659b-3p
- hsa-miR-130b-5p
- hsa-miR-6849-3p
- hsa-miR-6792-3p
- hsa-miR-4712-3p
- hsa-miR-4753-3p
- hsa-miR-6500-3p
- hsa-miR-4486
- hsa-miR-5193
- hsa-miR-1236-3p
- hsa-miR-627-3p
- hsa-miR-660-3p
- hsa-miR-7703
- hsa-miR-23a-5p
- hsa-miR-92a-3p
- hsa-miR-154-5p
- hsa-miR-4265
- hsa-miR-374b-3p
- hsa-miR-6754-3p
- hsa-miR-19b-3p
- hsa-miR-455-3p
- hsa-miR-6512-3p
- hsa-miR-1281
- hsa-miR-767-5p
- hsa-miR-6759-5p
- hsa-miR-766-3p
- hsa-miR-520a-5p
- hsa-miR-105-5p
- hsa-miR-3180-5p
- hsa-miR-367-3p
- hsa-miR-190a-3p
- hsa-miR-4322
- hsa-miR-363-3p
- hsa-miR-101-5p
- hsa-miR-4778-3p
- hsa-miR-19a-3p
- hsa-miR-1233-5p
- hsa-miR-6749-3p
- hsa-miR-939-3p
- hsa-miR-505-3p
- hsa-miR-202-5p
- hsa-miR-6729-5p
- hsa-miR-6769b-3p
- hsa-miR-5682
- hsa-miR-4325
- hsa-miR-3659
- hsa-miR-661
- hsa-miR-1303
- hsa-miR-4723-3p
- hsa-miR-149-5p
- hsa-miR-525-5p
- hsa-miR-93-3p
- hsa-miR-550b-2-5p
- hsa-miR-5011-5p
- hsa-miR-6778-5p
- hsa-miR-335-5p
